GO term: interleukin-1, type II receptor binding
Species: Mus musculus
Database: Gene Ontology annotations
Description: Binding to a Type II interleukin-1 receptor.
Identifier: GO:0005151
Parent terms: is a interleukin-1 receptor binding
Aspect: molecular function
Evidence codes: IEA electronic annotation; ISO sequence orthology

Genes annotated directly (1):
- Il1rn (interleukin 1 receptor antagonist): enables, IEA; ISO
